Organism: Drosophila melanogaster
Source: Alliance of Genome Resources curated wild-type expression

Genes expressed here (2):
- crb (crumbs): (pharate adult stage, immunohistochemistry) PMID:14724125
- Wnt4 (Wnt oncogene analog 4): (adult stage, in situ reporter) PMID:33149298; (pupal stage, in situ reporter) PMID:33149298

Structure: rhabdomere R7
Any rhabdomere (FBbt:00004212) that is part of some photoreceptor cell R7 (FBbt:00004225).
Identifier: FBbt:00004226
Parent terms: is a rhabdomere of eye photoreceptor cell; part of photoreceptor cell R7
